Organism: Gallus gallus
Source: Gene Ontology annotations
Aspect: cellular component
Evidence codes: IBA biological aspect of ancestor; IEA electronic annotation

Genes annotated directly (4):
- TIMM22: part of, IEA; IBA
- TIMM10: part of, IBA; IEA
- TIMM10B: part of, IEA
- AGK (acylglycerol kinase): part of, IBA; IEA

GO term: TIM22 mitochondrial import inner membrane insertion complex
A multi-subunit complex embedded in the mitochondrial inner membrane that mediates the inner membrane insertion of multi-transmembrane spanning proteins that contain internal targeting elements. In yeast cells, TIM22 is a 300-kDa complex, consisting of four membrane integral subunits, Tim22, Tim54, Tim18 and Sdh3, and a peripheral chaperone complex consisting of the small TIM proteins, Tim9-Tim10-Tim12.
Identifier: GO:0042721
Synonyms: mitochondrial inner membrane protein insertion complex; Tim22 complex
Parent terms: is a inner mitochondrial membrane protein complex
